# VPS33B-DT

Organism: Homo sapiens
Source: Enrichr library lncHUB lncRNA Co-Expression
Set type: genes whose expression correlates most with the named gene across public RNA-seq samples
Resource: https://amp.pharm.mssm.edu/lnchub/

Genes (100):
PGLS, COPS9, ATP5MC2, CCDC124, UBL7, RPL35, UBA52, C15orf40, LYRM4, CUEDC2, TRIR, RPP21, FDX2, SLC35G4, INO80B, RPL38, RFXANK, RPLP1, ZFPL1, ZNF32, CATSPERH, CRIPT, CCDC142, BCL7C, POLR2J,
ERI3, CCDC51, NAA38, CINP, NELFE, INO80B-WBP1, POLR2G, SAMD1, OST4, COA8, C2orf76, NR2C2AP, MRPL53, EMC4, C19orf53, MRPL52, NCBP2AS2, FAU, ELP5, MRPS11, AGBL5, ATP5MJ, LAMTOR4, GADD45GIP1, OXLD1,
BANF1, IFI27L2, FUZ, HIKESHI, MCMDC2, POLR2I, ELOF1, TCEA2, NBDY, GEMIN6, RPL37, ZMAT5, RNASEH2C, TMA7, PTRHD1, ARIH2OS, VPS33B, ZNF414, USE1, NHP2, FIBP, METTL26, NDUFAF8, MED19, WDR83,
LSM2, CCDC167, RPL37A, UQCC6, MED27, ARL16, HDDC3, ZNF580, TRIM39-RPP21, ALKBH2, C14orf93, OR4K2, RPS17, PRR3, TMEM225, SURF2, TMEM269, RNF25, TAAR5, MZT2B, WDR83OS, VCF2, CHCHD5, NFKBIL1, DGUOK
